Gene set: mir15
Species: Homo sapiens
Database: Harmonizome dataset GeneRIF Biological Term Annotations
Set type: biological term
Association: gene-biological term associations from literature-supported statements describing functions of genes
Measurement: association by literature curation

Genes (7):
- MIR15A (microRNA 15a)
- MIR16-1 (microRNA 16-1)
- WEE1 (WEE1 G2 checkpoint kinase)
- CHEK1 (checkpoint kinase 1)
- MIR223 (microRNA 223)
- BCL2 (BCL2 apoptosis regulator)
- E2F1 (E2F transcription factor 1)
